Organism: Danio rerio
Source: Alliance of Genome Resources disease annotations
Evidence codes: IEA electronic annotation

Associated genes (1):
- xrcc1 (X-ray repair complementing 1): implicated via orthology, IEA based on XRCC1 (Hsa)

Disease: gastric cardia adenocarcinoma
Identifier: DOID:6271
Synonyms: adenocarcinoma of cardia of stomach; adenocarcinoma of gastric cardia
Parent terms: is a gastric adenocarcinoma; is a gastric cardia carcinoma
